Compound: URB597
Species: Homo sapiens
Database: Probes & Drugs

Targets (8):
- HDAC6 (histone deacetylase 6): biochemical pActivity 6.06
- FTL (ferritin light chain): biochemical pActivity 5.15
- FAAH (fatty acid amide hydrolase): inhibitor; covalent; biochemical pActivity 6.65; cellular pActivity 7.48
- TRPA1 (transient receptor potential cation channel subfamily A member 1): agonist; biochemical pActivity 4.6; cellular pActivity 5.12
- FAAH2 (fatty acid amide hydrolase 2): inhibitor; biochemical pActivity 7.9; cellular pActivity 8.3
- AMPC: biochemical pActivity 4.4
- MGLL (monoglyceride lipase): biochemical pActivity 5.03
- EPHX2 (epoxide hydrolase 2): cellular pActivity 5.96
